scavenger receptor activity (GO:0005044)
Mus musculus, miEAA, GO Annotations indirect mature

microRNAs (21):
mmu-miR-101a-3p, mmu-miR-1192, mmu-miR-124-3p, mmu-miR-186-5p, mmu-miR-1896, mmu-miR-1930-5p, mmu-miR-1950, mmu-miR-201-5p, mmu-miR-29a-3p, mmu-miR-3059-5p, mmu-miR-3073a-5p, mmu-miR-3471, mmu-miR-425-5p, mmu-miR-433-3p, mmu-miR-448-5p, mmu-miR-470-5p, mmu-miR-495-3p, mmu-miR-693-3p, mmu-miR-712-5p, mmu-miR-871-5p, mmu-miR-9-5p
